Gene list: metallopeptidase activity (GO:0008237)
Species: Danio rerio
Database: FishEnrichr library GO Molecular Function 2018
Set type: genes annotated to a Gene Ontology molecular function

Genes (32):
- ace (angiotensin I converting enzyme (peptidyl-dipeptidase A) 1)
- adam8a (ADAM metallopeptidase domain 8a)
- brcc3 (BRCA1/BRCA2-containing complex, subunit 3)
- cops5 (COP9 signalosome subunit 5)
- eif3ha (eukaryotic translation initiation factor 3, subunit H, a)
- eif3hb (eukaryotic translation initiation factor 3, subunit H, b)
- he1
- hpxa (hemopexin a)
- hpxb (hemopexin b)
- mbtps2 (membrane-bound transcription factor peptidase, site 2)
- mipepa (mitochondrial intermediate peptidase a)
- mmp14a (matrix metallopeptidase 14a (membrane-inserted))
- mmp14b (matrix metallopeptidase 14b (membrane-inserted))
- mmp25b (matrix metallopeptidase 25b)
- mysm1 (Myb-like, SWIRM and MPN domains 1)
- nln (neurolysin (metallopeptidase M3 family))
- oma1 (OMA1 zinc metallopeptidase)
- pitrm1 (pitrilysin metallopeptidase 1)
- pmpca (peptidase, mitochondrial processing subunit alpha)
- pmpcb (peptidase, mitochondrial processing subunit beta)
- psmd14 (proteasome 26S subunit, non-ATPase 14)
- rce1a (Ras converting CAAX endopeptidase 1a)
- rce1b (Ras converting CAAX endopeptidase 1b)
- si:ch73-1a9
- thop1 (thimet oligopeptidase 1)
- tll1 (tolloid-like 1)
- trabd2a (TraB domain containing 2A)
- trabd2b (TraB domain containing 2B)
- uqcrc1 (ubiquinol-cytochrome c reductase core protein 1)
- uqcrc2a (ubiquinol-cytochrome c reductase core protein 2a)
- uqcrc2b (ubiquinol-cytochrome c reductase core protein 2b)
- zmpste24 (zinc metallopeptidase, STE24 homolog)
